# Tobacco Use Disorder

Organism: Homo sapiens
Source: miEAA, miRWalk Diseases mature

microRNAs (1):
- hsa-miR-504-5p
